Organism: Homo sapiens
Source: miEAA, GO Annotations indirect mature

microRNAs (611):
hsa-let-7a-5p, hsa-let-7b-5p, hsa-let-7c-5p, hsa-let-7d-5p, hsa-let-7e-5p, hsa-let-7f-5p, hsa-let-7g-5p, hsa-let-7i-5p, hsa-miR-1-3p, hsa-miR-100-5p, hsa-miR-101-3p, hsa-miR-106a-3p, hsa-miR-106a-5p, hsa-miR-106b-5p, hsa-miR-10a-3p, hsa-miR-1180-5p, hsa-miR-1183, hsa-miR-1184, hsa-miR-1200, hsa-miR-1202, hsa-miR-1205, hsa-miR-1207-5p, hsa-miR-122-5p, hsa-miR-1224-3p, hsa-miR-1224-5p,
hsa-miR-1226-5p, hsa-miR-1228-3p, hsa-miR-1228-5p, hsa-miR-1238-3p, hsa-miR-1252-5p, hsa-miR-125a-5p, hsa-miR-125b-2-3p, hsa-miR-126-5p, hsa-miR-1267, hsa-miR-1272, hsa-miR-1273h-5p, hsa-miR-1276, hsa-miR-1277-5p, hsa-miR-1278, hsa-miR-128-3p, hsa-miR-129-5p, hsa-miR-1292-5p, hsa-miR-1294, hsa-miR-1301-3p, hsa-miR-1304-5p, hsa-miR-1306-5p, hsa-miR-130a-5p, hsa-miR-130b-3p, hsa-miR-1343-3p, hsa-miR-1343-5p,
hsa-miR-140-5p, hsa-miR-142-3p, hsa-miR-143-3p, hsa-miR-145-3p, hsa-miR-145-5p, hsa-miR-146a-5p, hsa-miR-148b-3p, hsa-miR-149-3p, hsa-miR-149-5p, hsa-miR-150-5p, hsa-miR-155-5p, hsa-miR-15a-5p, hsa-miR-15b-5p, hsa-miR-16-1-3p, hsa-miR-16-5p, hsa-miR-17-3p, hsa-miR-17-5p, hsa-miR-181a-2-3p, hsa-miR-181a-5p, hsa-miR-181b-2-3p, hsa-miR-181b-3p, hsa-miR-181b-5p, hsa-miR-181c-3p, hsa-miR-181c-5p, hsa-miR-181d-5p,
hsa-miR-1827, hsa-miR-183-5p, hsa-miR-186-3p, hsa-miR-186-5p, hsa-miR-188-5p, hsa-miR-18a-3p, hsa-miR-1909-3p, hsa-miR-1910-3p, hsa-miR-1915-3p, hsa-miR-192-5p, hsa-miR-195-5p, hsa-miR-196a-5p, hsa-miR-197-3p, hsa-miR-19a-3p, hsa-miR-19b-3p, hsa-miR-200c-3p, hsa-miR-202-3p, hsa-miR-203a-5p, hsa-miR-203b-3p, hsa-miR-204-3p, hsa-miR-204-5p, hsa-miR-205-5p, hsa-miR-206, hsa-miR-208a-5p, hsa-miR-208b-5p,
hsa-miR-20a-5p, hsa-miR-20b-3p, hsa-miR-20b-5p, hsa-miR-21-5p, hsa-miR-210-3p, hsa-miR-211-5p, hsa-miR-2110, hsa-miR-2113, hsa-miR-2114-5p, hsa-miR-212-3p, hsa-miR-215-5p, hsa-miR-216a-3p, hsa-miR-216a-5p, hsa-miR-216b-5p, hsa-miR-218-5p, hsa-miR-22-3p, hsa-miR-221-3p, hsa-miR-221-5p, hsa-miR-222-3p, hsa-miR-23a-3p, hsa-miR-23b-3p, hsa-miR-23c, hsa-miR-24-3p, hsa-miR-2467-3p, hsa-miR-25-3p,
hsa-miR-2681-5p, hsa-miR-2682-3p, hsa-miR-26a-5p, hsa-miR-26b-5p, hsa-miR-27a-3p, hsa-miR-27b-3p, hsa-miR-29a-3p, hsa-miR-29a-5p, hsa-miR-29b-3p, hsa-miR-29c-3p, hsa-miR-302a-3p, hsa-miR-302b-3p, hsa-miR-302b-5p, hsa-miR-302c-3p, hsa-miR-302d-3p, hsa-miR-302d-5p, hsa-miR-302e, hsa-miR-3065-3p, hsa-miR-3074-5p, hsa-miR-30a-5p, hsa-miR-30b-3p, hsa-miR-30b-5p, hsa-miR-30c-1-3p, hsa-miR-30c-2-3p, hsa-miR-30c-5p,
hsa-miR-30d-5p, hsa-miR-30e-3p, hsa-miR-30e-5p, hsa-miR-3120-3p, hsa-miR-3122, hsa-miR-3124-3p, hsa-miR-3144-3p, hsa-miR-3148, hsa-miR-3149, hsa-miR-3150a-3p, hsa-miR-3151-5p, hsa-miR-3154, hsa-miR-3158-5p, hsa-miR-3163, hsa-miR-3175, hsa-miR-3177-5p, hsa-miR-3179, hsa-miR-3185, hsa-miR-3187-3p, hsa-miR-3192-5p, hsa-miR-3194-3p, hsa-miR-320a-3p, hsa-miR-324-3p, hsa-miR-324-5p, hsa-miR-326,
hsa-miR-330-3p, hsa-miR-330-5p, hsa-miR-335-3p, hsa-miR-335-5p, hsa-miR-339-5p, hsa-miR-33a-5p, hsa-miR-342-3p, hsa-miR-345-5p, hsa-miR-34a-3p, hsa-miR-34a-5p, hsa-miR-34c-3p, hsa-miR-3606-3p, hsa-miR-3609, hsa-miR-3612, hsa-miR-3613-3p, hsa-miR-3614-5p, hsa-miR-3616-3p, hsa-miR-365a-3p, hsa-miR-3662, hsa-miR-3663-5p, hsa-miR-3664-3p, hsa-miR-3664-5p, hsa-miR-3667-3p, hsa-miR-367-5p, hsa-miR-3672,
hsa-miR-3678-3p, hsa-miR-3679-3p, hsa-miR-3681-3p, hsa-miR-3686, hsa-miR-3689a-3p, hsa-miR-3689b-3p, hsa-miR-3689c, hsa-miR-3691-3p, hsa-miR-370-5p, hsa-miR-372-3p, hsa-miR-373-3p, hsa-miR-374a-5p, hsa-miR-376a-2-5p, hsa-miR-377-3p, hsa-miR-378a-5p, hsa-miR-381-3p, hsa-miR-382-5p, hsa-miR-383-3p, hsa-miR-3908, hsa-miR-3913-5p, hsa-miR-3924, hsa-miR-3927-3p, hsa-miR-3929, hsa-miR-3937, hsa-miR-3942-5p,
hsa-miR-3960, hsa-miR-3972, hsa-miR-421, hsa-miR-423-3p, hsa-miR-4252, hsa-miR-4256, hsa-miR-4257, hsa-miR-4265, hsa-miR-4267, hsa-miR-4268, hsa-miR-4270, hsa-miR-4282, hsa-miR-4284, hsa-miR-4287, hsa-miR-429, hsa-miR-4294, hsa-miR-4296, hsa-miR-4297, hsa-miR-4300, hsa-miR-4307, hsa-miR-431-5p, hsa-miR-4314, hsa-miR-4316, hsa-miR-4317, hsa-miR-432-5p,
hsa-miR-4322, hsa-miR-4330, hsa-miR-4420, hsa-miR-4423-5p, hsa-miR-4427, hsa-miR-4433a-3p, hsa-miR-4433a-5p, hsa-miR-4433b-5p, hsa-miR-4434, hsa-miR-4435, hsa-miR-4436b-3p, hsa-miR-4438, hsa-miR-4441, hsa-miR-4447, hsa-miR-4448, hsa-miR-4457, hsa-miR-4458, hsa-miR-4467, hsa-miR-4468, hsa-miR-4469, hsa-miR-4472, hsa-miR-4476, hsa-miR-4477a, hsa-miR-4477b, hsa-miR-4478,
hsa-miR-4485-5p, hsa-miR-449a, hsa-miR-449b-3p, hsa-miR-449b-5p, hsa-miR-4500, hsa-miR-4502, hsa-miR-4509, hsa-miR-450a-1-3p, hsa-miR-450a-2-3p, hsa-miR-4516, hsa-miR-4519, hsa-miR-4527, hsa-miR-4533, hsa-miR-4536-5p, hsa-miR-454-5p, hsa-miR-455-3p, hsa-miR-4632-5p, hsa-miR-4635, hsa-miR-4646-5p, hsa-miR-4649-3p, hsa-miR-4650-5p, hsa-miR-4659a-3p, hsa-miR-4659b-3p, hsa-miR-4667-5p, hsa-miR-4668-3p,
hsa-miR-4668-5p, hsa-miR-4677-3p, hsa-miR-4680-5p, hsa-miR-4681, hsa-miR-4684-5p, hsa-miR-4685-3p, hsa-miR-4686, hsa-miR-4691-5p, hsa-miR-4695-5p, hsa-miR-4700-5p, hsa-miR-4701-5p, hsa-miR-4703-5p, hsa-miR-4710, hsa-miR-4711-3p, hsa-miR-4714-5p, hsa-miR-4716-3p, hsa-miR-4721, hsa-miR-4722-5p, hsa-miR-4728-5p, hsa-miR-4731-5p, hsa-miR-4733-5p, hsa-miR-4735-5p, hsa-miR-4742-3p, hsa-miR-4743-5p, hsa-miR-4744,
hsa-miR-4751, hsa-miR-4755-3p, hsa-miR-4756-3p, hsa-miR-4757-5p, hsa-miR-4761-5p, hsa-miR-4762-5p, hsa-miR-4763-3p, hsa-miR-4766-3p, hsa-miR-4768-3p, hsa-miR-4770, hsa-miR-4773, hsa-miR-4778-5p, hsa-miR-4795-3p, hsa-miR-4796-3p, hsa-miR-484, hsa-miR-485-5p, hsa-miR-486-5p, hsa-miR-488-3p, hsa-miR-490-3p, hsa-miR-491-5p, hsa-miR-5003-5p, hsa-miR-5004-5p, hsa-miR-5006-5p, hsa-miR-500a-5p, hsa-miR-501-3p,
hsa-miR-5010-3p, hsa-miR-502-3p, hsa-miR-503-5p, hsa-miR-505-3p, hsa-miR-505-5p, hsa-miR-506-5p, hsa-miR-5088-3p, hsa-miR-5089-5p, hsa-miR-509-3p, hsa-miR-5092, hsa-miR-510-5p, hsa-miR-511-5p, hsa-miR-512-3p, hsa-miR-512-5p, hsa-miR-513a-3p, hsa-miR-513b-3p, hsa-miR-513b-5p, hsa-miR-513c-3p, hsa-miR-514a-3p, hsa-miR-514a-5p, hsa-miR-514b-3p, hsa-miR-515-5p, hsa-miR-5189-3p, hsa-miR-5190, hsa-miR-5197-3p,
hsa-miR-519d-3p, hsa-miR-519d-5p, hsa-miR-519e-5p, hsa-miR-520a-3p, hsa-miR-520b-3p, hsa-miR-520c-3p, hsa-miR-520d-3p, hsa-miR-520d-5p, hsa-miR-520e-3p, hsa-miR-520g-3p, hsa-miR-520h, hsa-miR-524-5p, hsa-miR-526b-3p, hsa-miR-526b-5p, hsa-miR-541-3p, hsa-miR-541-5p, hsa-miR-548a-3p, hsa-miR-548ae-3p, hsa-miR-548ah-3p, hsa-miR-548ah-5p, hsa-miR-548aj-3p, hsa-miR-548am-3p, hsa-miR-548aq-3p, hsa-miR-548ar-3p, hsa-miR-548at-5p,
hsa-miR-548au-3p, hsa-miR-548az-3p, hsa-miR-548az-5p, hsa-miR-548c-3p, hsa-miR-548e-3p, hsa-miR-548f-3p, hsa-miR-548j-3p, hsa-miR-548m, hsa-miR-548n, hsa-miR-548p, hsa-miR-548s, hsa-miR-548t-5p, hsa-miR-548x-3p, hsa-miR-550b-2-5p, hsa-miR-552-5p, hsa-miR-554, hsa-miR-5579-3p, hsa-miR-5579-5p, hsa-miR-5581-5p, hsa-miR-5582-3p, hsa-miR-5585-3p, hsa-miR-5586-5p, hsa-miR-5588-3p, hsa-miR-5589-5p, hsa-miR-559,
hsa-miR-5591-5p, hsa-miR-564, hsa-miR-567, hsa-miR-5683, hsa-miR-5690, hsa-miR-5691, hsa-miR-5693, hsa-miR-5695, hsa-miR-5696, hsa-miR-5703, hsa-miR-578, hsa-miR-579-3p, hsa-miR-583, hsa-miR-587, hsa-miR-588, hsa-miR-589-3p, hsa-miR-590-3p, hsa-miR-591, hsa-miR-603, hsa-miR-6072, hsa-miR-6081, hsa-miR-6084, hsa-miR-6088, hsa-miR-6090, hsa-miR-6131,
hsa-miR-6132, hsa-miR-615-3p, hsa-miR-617, hsa-miR-619-5p, hsa-miR-625-5p, hsa-miR-627-3p, hsa-miR-627-5p, hsa-miR-640, hsa-miR-650, hsa-miR-6500-3p, hsa-miR-6501-5p, hsa-miR-6503-5p, hsa-miR-6504-3p, hsa-miR-6505-3p, hsa-miR-6506-5p, hsa-miR-6509-3p, hsa-miR-6511a-5p, hsa-miR-6512-5p, hsa-miR-6513-5p, hsa-miR-654-5p, hsa-miR-661, hsa-miR-664b-3p, hsa-miR-665, hsa-miR-670-3p, hsa-miR-671-5p,
hsa-miR-6716-5p, hsa-miR-6720-3p, hsa-miR-6721-5p, hsa-miR-6722-3p, hsa-miR-6726-5p, hsa-miR-6731-5p, hsa-miR-6734-3p, hsa-miR-6734-5p, hsa-miR-6735-5p, hsa-miR-6736-3p, hsa-miR-6742-3p, hsa-miR-6742-5p, hsa-miR-6744-3p, hsa-miR-6746-5p, hsa-miR-6749-3p, hsa-miR-675-3p, hsa-miR-675-5p, hsa-miR-6754-5p, hsa-miR-6758-3p, hsa-miR-6759-3p, hsa-miR-6759-5p, hsa-miR-676-5p, hsa-miR-6760-5p, hsa-miR-6763-5p, hsa-miR-6764-5p,
hsa-miR-6767-3p, hsa-miR-6770-5p, hsa-miR-6771-5p, hsa-miR-6778-3p, hsa-miR-6779-5p, hsa-miR-6780a-5p, hsa-miR-6781-3p, hsa-miR-6783-3p, hsa-miR-6783-5p, hsa-miR-6785-5p, hsa-miR-6788-5p, hsa-miR-6792-3p, hsa-miR-6792-5p, hsa-miR-6794-5p, hsa-miR-6796-5p, hsa-miR-6798-5p, hsa-miR-6799-5p, hsa-miR-6800-5p, hsa-miR-6805-3p, hsa-miR-6808-5p, hsa-miR-6810-5p, hsa-miR-6820-5p, hsa-miR-6825-5p, hsa-miR-6826-3p, hsa-miR-6827-5p,
hsa-miR-6830-3p, hsa-miR-6831-5p, hsa-miR-6832-3p, hsa-miR-6834-3p, hsa-miR-6834-5p, hsa-miR-6835-3p, hsa-miR-6836-5p, hsa-miR-6852-5p, hsa-miR-6856-5p, hsa-miR-6857-5p, hsa-miR-6864-3p, hsa-miR-6864-5p, hsa-miR-6866-3p, hsa-miR-6867-3p, hsa-miR-6868-3p, hsa-miR-6875-3p, hsa-miR-6876-5p, hsa-miR-6878-3p, hsa-miR-6878-5p, hsa-miR-6879-5p, hsa-miR-6880-3p, hsa-miR-6883-5p, hsa-miR-6884-5p, hsa-miR-6886-3p, hsa-miR-6891-3p,
hsa-miR-6893-5p, hsa-miR-7106-5p, hsa-miR-7109-3p, hsa-miR-7110-3p, hsa-miR-7113-3p, hsa-miR-7113-5p, hsa-miR-7114-3p, hsa-miR-7150, hsa-miR-7151-3p, hsa-miR-7152-5p, hsa-miR-7158-3p, hsa-miR-7160-5p, hsa-miR-718, hsa-miR-744-3p, hsa-miR-744-5p, hsa-miR-7515, hsa-miR-759, hsa-miR-760, hsa-miR-765, hsa-miR-766-5p, hsa-miR-767-5p, hsa-miR-770-5p, hsa-miR-7702, hsa-miR-7705, hsa-miR-7843-5p,
hsa-miR-7851-3p, hsa-miR-7855-5p, hsa-miR-7973, hsa-miR-7977, hsa-miR-8055, hsa-miR-8070, hsa-miR-8072, hsa-miR-8073, hsa-miR-8081, hsa-miR-8085, hsa-miR-8089, hsa-miR-8485, hsa-miR-874-3p, hsa-miR-875-5p, hsa-miR-877-3p, hsa-miR-877-5p, hsa-miR-887-5p, hsa-miR-889-3p, hsa-miR-9-3p, hsa-miR-9-5p, hsa-miR-920, hsa-miR-924, hsa-miR-92a-1-5p, hsa-miR-92a-3p, hsa-miR-92b-3p,
hsa-miR-93-3p, hsa-miR-93-5p, hsa-miR-935, hsa-miR-937-5p, hsa-miR-938, hsa-miR-939-3p, hsa-miR-939-5p, hsa-miR-940, hsa-miR-942-5p, hsa-miR-944, hsa-miR-98-5p

microRNA set: histone deacetylase complex (GO:0000118)
